Relations of Homo sapiens PADI3 in MSigDB transcription factor motif sets, through Pathway Commons

PADI3 has its expression controlled by BACH1; BACH2; JUN; MAZ.